# SUCLG2

Organism: Homo sapiens
Source: miEAA, NPInter mature

microRNAs (16):
hsa-miR-1260a hsa-miR-1260b hsa-miR-1284 hsa-miR-1286 hsa-miR-16-2-3p hsa-miR-195-3p hsa-miR-200c-3p hsa-miR-224-3p hsa-miR-29b-1-5p hsa-miR-3159 hsa-miR-335-3p hsa-miR-338-3p hsa-miR-522-3p hsa-miR-578 hsa-miR-607 hsa-miR-626
